Signature: Viral_Cairo08_76genes
Species: Homo sapiens
Database: GeneSigDB
Description: Table S9a. Overrepresented GO Terms among Genes Differently Expressed between rC2 and rC1 HB Subclasses Over-represented GO terms among genes upregulated in rC2 versus rC1 HB subclasses. Array count: Number of genes of the GO category in HG-U133A Affymetrix array. List count: Number of genes of the GO category in the list of differentially expressed genes between rC1 and rC2 subclasses (Table S7).
Tissue: Viral
Study organism: Human
Platform: affy_U133A
Source paper: PMID 19061838, TableS9a1

Genes (30):
ABCF2 ADSL CDK4 CDKN3 CENPF CHAF1A CHEK1 COPS5 DDX1 EMG1 GCN1 HMGB2 HUWE1 IPO7 KIF11 KIF20A LRPPRC MCM2 MYBBP1A NDC80 PNKP POP7 RAD51AP1 RPL5 RSL1D1
RUVBL2 SF3A1 SMC4 VTI1B WARS2
